Structure: MSppp
Species: Caenorhabditis elegans
Database: Alliance of Genome Resources curated wild-type expression
Description: embryonic cell
Identifier: WBbt:0006710
Parent terms: is a embryonic cell

Genes expressed here (5):
- egl-18 (Putative transcription factor egl-18): (Nematoda Life Stage, in situ reporter) PMID:11532911
- elt-6 (Transcription factor elt-6): (Nematoda Life Stage, in situ reporter) PMID:11532911
- med-1 (GATA-type domain-containing protein): (Nematoda Life Stage, in situ reporter) PMID:11463373
- pha-4 (Defective pharyngeal development protein 4): (Nematoda Life Stage, immunohistochemistry) PMID:9649499
- hlh-2 (Helix-loop-helix protein hlh-2): (Nematoda Life Stage, immunohistochemistry) PMID:9187144
